# dilated cardiomyopathy 1W

Organism: Homo sapiens
Source: GenCC gene-disease validity submissions

Genes (1):
- VCL (vinculin): limited (autosomal dominant, Ambry Genetics); moderate (autosomal dominant, Ambry Genetics); strong (autosomal dominant, ClinGen) PMID:6789327 PMID:8994410; strong (autosomal dominant, Labcorp Genetics (formerly Invitae)) PMID:11815424 PMID:17785437; 1 more

Identifier: MONDO:0012667
